dystonia 22, juvenile-onset
Drosophila melanogaster, Alliance of Genome Resources disease annotations

A dystonia characterized by progressive, generalized dystonia associated with cognitive decline and cerebellar atrophy on brain imaging that has material basis in homozygous loss-of-function mutation in the TSPOAP1 gene (610764) on chromosome 17q22.

Identifier: DOID:0060966
Synonyms: DYT22JO
Parent terms: is a autosomal recessive disease; is a dystonia
Evidence codes: IEA electronic annotation

Associated genes (1):
- Rbp (RIM-binding protein): implicated via orthology, IEA based on TSPOAP1 (Hsa)
